Compound: PD092208
Species: Homo sapiens
Database: Probes & Drugs

Targets (5):
- ADRA1A (adrenoceptor alpha 1A): cellular pActivity 8.44
- DRD2 (dopamine receptor D2): cellular pActivity 7.17
- HTR1A (5-hydroxytryptamine receptor 1A): biochemical pActivity 7.92
- HTR2A (5-hydroxytryptamine receptor 2A): cellular pActivity 9.12
- KCNH2 (potassium voltage-gated channel subfamily H member 2): cellular pActivity 6.56
